Vascular smooth muscle cell and mesangial, Multiple tissues
Homo sapiens, singleCellBase

Papers: Localization of Cell Receptor-Related Genes of SARS-CoV-2 in the Kidney through Single-Cell Transcriptome Analysis
Tissue: Multiple tissues

Markers, PMID 32903321 (1):
TAGLN
